# THAP12 (THAP domain containing 12)

Organism: Homo sapiens
Source: ChEA3 tissue library, ovary
Content: genes co-expressed with the factor in samples of this tissue

Co-expressed genes (300):
CLNS1A, TRHDE, ALG8, AP000580.1, RYK, PAK1, KPNA1, ACER3, AC008984.6, EID2, PELI1, RSF1, EIF3M, NAA50, DNAAF2, FRMD5, CA2, COX7B2, TOMM70, SACK1D, SLC49A4, CNIH1, ZBTB6, TSHR, TFAM,
RP11-529A4.12, MRPS36P5, API5, TUSC3, ZNF146, SMIM43, BPIFA2, HMGN1, ARHGAP29, DCK, TMPRSS15, TMPO, RP11-529A4.7, SELENOV, UBA2, RP11-61N20.3, CD47, MRPL3, YWHAQ, RMP64, RAD21, CTDSPL2, BEX4, DLGAP5, KCTD21,
SNX4, HSD17B12, ANKRD34B, CNOT7, RPL22, YEATS4, PHYHIPL, SLC25A46, RAD23BP3, ZNF572, FAM217B, MED29, MIX23, NUDT12, SLC2A12, NMU, TAF9B, TENM3, NDUFC2, RP11-420L9.2, C4orf51, TASOR, UBE2K, DHX40, OR8R1P,
TM9SF3, YWHAZ, COIL, TMEM100, TIGD4, WDR5B, MRPS35, GALNT3, INTS14, HPS3, UBE2E1, RLN2, COPS3, ZMYM1, PDE7A, IPO7, POP4, RP11-81M19.3, XPO1, RP11-57G22.1, NUDT21, RP11-510P12.1, VAV3, EIF3E, CDK1,
IFT57, ZBTB33, PPP1CC, PIK3R4, DUT, TWF1, NDC1, AK2, B4GALT5, WDR89, MKKS, SUMO2, MTAPP1, DUXAP8, SENP8, HACD2, SPTY2D1, GART, AK3, RNF139, FCHO2, WSCD2, SAV1, CBX1, PPP3R1,
RP11-369J21.13, USP1, PPA1, CBX3, LRRC8D, CAPRIN1, MSH2, MTPN, BUD31P2, TSLIG3B, CGGBP1, MBD4, TFPT, INTS4, SERP1, WWTR1, LZIC, PPP2R2A, CCDC25, FAR1, NUP54, EPHX4, GABPA, SLC35A5, NR1D2,
USP39, EFR3A, ADAM10, CACNG4, DCLRE1A, RBM27, SUMO3, EIF3H, ERI2, ZSCAN23, RPS16, HPF1, RPS3, RSL24D1, PLEKHF2, EXOSC3, DSCR4, FBL, AQR, PBK, TMEM128, DPM1, HS3ST5, EIF3J, XRCC5,
LIN9, TSEN34, SRP72, LGR4, PPHLN1, IL20RA, ARPP19, PSMC4, MGME1, PARL, RP11-553K23.2, LL0XNC01-105G4.3, MRPS6, URI1, TTK, UBE3A, BTF3, RP11-27I1.4, BTG3, SELENOI, VDAC3, MASTL, THAP12P1, RPS17P1, CCNE1,
RPS3A, SCYL2, ACTR3, RPL39, SLC16A14, SLC25A33, DNA2, NUCKS1, CCNA2, EPHA3, CDKN3, PTGES3, DIMT1, CAND1, GNAQ, TRAM1L1, FCF1P2, POLR2M, HOXA2, MBNL1, PDIA3, RPL30, PPP4R3A, DSCR8, ARMC1,
NUSAP1, RP11-438P9.1, NIPSNAP2, OSBPL11, POLR2B, USP14, HLTF, LYARP1, LYSMD2, SLC25A36, EXT2, DENR, RER1, GFM1, DHX15, YES1, KIF11, RPAP3, NUP205, RUVBL1, PIK3CB, COMMD2, TRA2B, U2SURP, LPCAT2BP,
MAL2, PPA2, PUM3, GLO1, GUCY1B1, PYURF, THRSP, TWSG1, SERTAD3, RP11-167P23.4, CREG1, CCDC110, CIB4, CCT8, IPO11, OTULINL, RP11-142C4.4, SMG8, PAIP1, USP25, NOL11, PI4K2B, POLE2, SMU1, UVRAG,
TRBV12-5, THAP10, LRPPRC, FRG1EP, RP11-91P24.1, GNG2, RP11-235D19.2, SLC30A9, RPS13, MORF4L2, SLC2A9, GPR137B, CTD-2313N18.7, TP53RK, NDUFB10, DEPDC1B, EIF4G2, NAP1L1, ARHGAP11A, DLX4, NECTIN3, DDX50, MSL2, ZNF780B, DLL3
